# threonine efflux transmembrane transporter activity

Organism: Escherichia coli K-12
Source: Gene Ontology annotations
Aspect: molecular function
Evidence codes: IBA biological aspect of ancestor; IDA direct assay; IEA electronic annotation; IMP mutant phenotype

Enables the transfer of threonine from the inside of the cell to the outside of the cell across a membrane.

Genes annotated directly (4):
- rhtA (L-threonine/L-homoserine exporter): enables, IDA PMID:12648727; IMP PMID:12648727; IBA
- rhtB (L-homoserine/L-homoserine lactone/L-threonine exporter): enables, IDA PMID:10386596; IDA PMID:12111147; IMP PMID:12111147
- rhtC (L-threonine exporter): enables, IDA PMID:10386596; IDA PMID:12111147; IMP PMID:12111147
- tdcC (threonine/serine:H(+) symporter TdcC): enables, IEA

Identifier: GO:0015565
Synonyms: threonine efflux permease activity; threonine export transporter activity
Parent terms: is a L-threonine transmembrane transporter activity; is a L-amino acid efflux transmembrane transporter activity
